Organism: Rattus norvegicus
Source: Gene Ontology annotations
Aspect: molecular function
Evidence codes: IBA biological aspect of ancestor; IEA electronic annotation; ISO sequence orthology; ISS sequence or structural similarity

Genes annotated directly (1):
- Mgat1: enables, IEA; ISS; IBA; ISO

GO term: alpha-1,3-mannosylglycoprotein 2-beta-N-acetylglucosaminyltransferase activity
Catalysis of the reaction: 3-(alpha-D-mannosyl)-beta-D-mannosyl-R + UDP-N-acetyl-alpha-D-glucosamine = 3-(2-[N-acetyl-beta-D-glucosaminyl]-alpha-D-mannosyl)-beta-D-mannosyl-R + H+ + UDP.
Identifier: GO:0003827
Synonyms: alpha-1,3-mannosylglycoprotein beta-1,2-N-acetylglucosaminyltransferase activity
Parent terms: is a acetylglucosaminyltransferase activity; is a catalytic activity, acting on a glycoprotein
